# calmodulin binding

Organism: Mus musculus
Source: Gene Ontology annotations
Aspect: molecular function
Evidence codes: EXP inferred from experiment; IBA biological aspect of ancestor; IDA direct assay; IEA electronic annotation; IMP mutant phenotype; IPI physical interaction; ISO sequence orthology; ISS sequence or structural similarity; NAS non-traceable author statement; TAS traceable author statement

Binding to calmodulin, a calcium-binding protein with many roles, both in the calcium-bound and calcium-free states.

Genes annotated directly (49):
- Aspm (abnormal spindle microtubule assembly): enables, IDA PMID:23152892
- Atp5if1 (ATP synthase inhibitory factor subunit 1): enables, ISS
- Camk2a (calcium/calmodulin-dependent protein kinase II alpha): enables, IDA PMID:15994560; IEA; IBA; ISO
- Camk2b (calcium/calmodulin-dependent protein kinase II, beta): enables, IEA; IBA
- Camk2g (calcium/calmodulin-dependent protein kinase II gamma): enables, IEA; IBA
- Camsap1 (calmodulin regulated spectrin-associated protein 1): enables, IEA; ISS; ISO
- Cfap221 (cilia and flagella associated protein 221): enables, IDA PMID:20421426
- Dapk1 (death associated protein kinase 1): enables, IDA PMID:11485996; IEA; ISO
- Dapk2 (death-associated protein kinase 2): enables, IEA; ISO; ISS PMID:10376525
- Eef1a1 (eukaryotic translation elongation factor 1 alpha 1): enables, IDA PMID:12384497
- Eef2k (eukaryotic elongation factor-2 kinase): enables, IDA PMID:9144159; IEA; ISO
- Enkur (enkurin, TRPC channel interacting protein): enables, IDA PMID:15385169; IBA
- Esrrg (estrogen-related receptor gamma): enables, NAS PMID:12715898
- Grin1 (glutamate receptor, ionotropic, NMDA1 (zeta 1)): enables, IDA PMID:15663482
- Iqcb1 (IQ calmodulin-binding motif containing 1): enables, IEA; ISO; ISS PMID:15723066
- Iqcf1 (IQ motif containing F1): enables, IPI with Iqcf1 PMID:25380116; IBA
- Iqcg (IQ motif containing G): enables, IDA PMID:24849454; IEA; ISO
- Iqschfp (Iqcj and Schip1 fusion protein): enables, IDA PMID:18550753
- Kcnn1 (potassium intermediate/small conductance calcium-activated channel, subfamily N, member 1): enables, IDA PMID:11267657; IEA; IBA
- Kcnq2 (potassium voltage-gated channel, subfamily Q, member 2): enables, IPI with Kcnq2 (has input Kcnq2) PMID:12223552; IMP PMID:24333508; ISO
- Kcnq3 (potassium voltage-gated channel, subfamily Q, member 3): enables, IPI with Kcnq3 (has input Kcnq3) PMID:12223552; IMP PMID:24333508; ISO; IEA
- Map6d1 (MAP6 domain containing 1): enables, IDA PMID:16837464; IEA
- Marcks (myristoylated alanine rich protein kinase C substrate): enables, IPI with UniProtKB:P04464 PMID:15640140; IPI with UniProtKB:P62157 PMID:15640140; EXP PMID:9468306; IDA PMID:9468306; 1 more
- Mbp (myelin basic protein): enables, IPI with UniProtKB:P0DP23 PMID:19855925; IPI with UniProtKB:P0DP24 PMID:19855925; IPI with UniProtKB:P0DP25 PMID:19855925; ISO
- Mip (major intrinsic protein of lens fiber): enables, ISS
- Myo1c (myosin IC): enables, NAS PMID:15976448; ISO
- Myo5a (myosin VA): enables, IDA PMID:11706052; IDA PMID:15007063; IDA PMID:25260918
- Myo7a (myosin VIIA): enables, ISS; ISO; IEA
- Nos2 (nitric oxide synthase 2, inducible): enables, TAS PMID:12855682; IEA
- Nos3 (nitric oxide synthase 3, endothelial cell): enables, IEA; ISO; ISO (part of positive regulation of nitric-oxide synthase activity; occurs in caveola) PMID:9188442
- Nrgn (neurogranin): enables, TAS PMID:11016969; IDA PMID:22458599; ISO; IEA
- Pcp4 (Purkinje cell protein 4): enables, IDA PMID:22458599; IBA; ISO
- Pcyt1a (phosphate cytidylyltransferase 1, choline, alpha isoform): enables, ISO; IEA
- Plcb1 (phospholipase C, beta 1): enables, ISS; IBA; IEA; ISO
- Ppp3ca (protein phosphatase 3, catalytic subunit, alpha isoform): enables, IDA PMID:26794871; IBA; ISO
- Ppp3cb (protein phosphatase 3, catalytic subunit, beta isoform): enables, ISS; IBA; ISO; IEA
- Rit2 (Ras-like without CAAX 2): enables, IPI with UniProtKB:P62157 (has input Calm1; part of positive regulation of neuron projection development) PMID:14662747; IDA PMID:8824319; IBA; IEA; 1 more
- Ryr2 (ryanodine receptor 2, cardiac): enables, IDA PMID:17431507; IEA; ISO
- Slc24a4 (solute carrier family 24 (sodium/potassium/calcium exchanger), member 4): enables, IPI with UniProtKB:P0DP27 (occurs in brain; occurs in membrane) PMID:33199372
- Smtnl1 (smoothelin-like 1): enables, IPI with UniProtKB:P62149 PMID:18477568
- Sphk1 (sphingosine kinase 1): enables, IEA; ISO; ISO PMID:12393916
- Syt1 (synaptotagmin I): enables, ISO; IEA
- Syt7 (synaptotagmin VII): enables, IDA PMID:24569478
- Tprg1l (transformation related protein 63 regulated 1 like): enables, IDA PMID:31787876
- Trpc2 (transient receptor potential cation channel, subfamily C, member 2): enables, IDA PMID:12601176
- Ubr4 (ubiquitin protein ligase E3 component n-recognin 4): enables, IDA PMID:30111582
- Unc13a (unc-13 homolog A): enables, IDA PMID:31787876; IBA; ISO
- Vamp2 (vesicle-associated membrane protein 2): enables, IDA PMID:12145198
- Wfs1 (wolframin ER transmembrane glycoprotein): enables, ISO; IEA

Genes annotated directly: enables, ISO (18):
- Cacna1a (calcium channel, voltage-dependent, P/Q type, alpha 1A subunit)
- Cacna1c (calcium channel, voltage-dependent, L type, alpha 1C subunit)
- Camkk2 (calcium/calmodulin-dependent protein kinase kinase 2, beta)
- Ceacam2 (CEA cell adhesion molecule 2)
- Ddx5 (DEAD box helicase 5)
- Egfr (epidermal growth factor receptor)
- Esr1 (estrogen receptor 1 (alpha))
- Grm4 (glutamate receptor, metabotropic 4)
- Grm7 (glutamate receptor, metabotropic 7)
- Kcnh1 (potassium voltage-gated channel, subfamily H (eag-related), member 1)
- Myo1b (myosin IB)
- Myo9b (myosin IXb)
- Pik3r1 (phosphoinositide-3-kinase regulatory subunit 1)
- Scn2a (sodium channel, voltage-gated, type II, alpha)
- Scn3a (sodium channel, voltage-gated, type III, alpha)
- Slc8a1 (solute carrier family 8 (sodium/calcium exchanger), member 1)
- Strn (striatin, calmodulin binding protein)
- Ttn (titin)

Genes annotated directly: enables, IBA; IEA; ISO (4):
- Iqgap1 (IQ motif containing GTPase activating protein 1)
- Iqgap2 (IQ motif containing GTPase activating protein 2)
- Iqgap3 (IQ motif containing GTPase activating protein 3)
- Plcb3 (phospholipase C, beta 3)

Genes annotated directly: enables, ISS; ISO (7):
Myo1d, Fas, Myo3a, Trpv1, Ceacam1, Adcy8, Atp2b2

Genes annotated directly: enables, ISS; IEA; ISO (6):
- Akt1 (Akt serine/threonine kinase 1)
- Cdk5rap2 (CDK5 regulatory subunit associated protein 2)
- Myo1e (myosin IE)
- Ngfr (nerve growth factor receptor (TNFR superfamily, member 16))
- Trpv4 (transient receptor potential cation channel, subfamily V, member 4)
- Trpv6 (transient receptor potential cation channel, subfamily V, member 6)

Genes annotated directly: enables, IBA (14):
- Mknk2 (MAP kinase-interacting serine/threonine kinase 2)
- Gap43 (growth associated protein 43)
- Camk1d (calcium/calmodulin-dependent protein kinase ID)
- Mknk1 (MAP kinase-interacting serine/threonine kinase 1)
- Mapkapk5 (MAP kinase-activated protein kinase 5)
- Mapkapk2 (MAP kinase-activated protein kinase 2)
- Camk1 (calcium/calmodulin-dependent protein kinase I)
- Camk1g (calcium/calmodulin-dependent protein kinase I gamma)
- Camk4 (calcium/calmodulin-dependent protein kinase IV)
- Spa17 (sperm autoantigenic protein 17)
- Mapkapk3 (mitogen-activated protein kinase-activated protein kinase 3)
- Pnck (pregnancy upregulated non-ubiquitously expressed CaM kinase)
- Ppp3cc (protein phosphatase 3, catalytic subunit, gamma isoform)
- Rit1 (Ras-like without CAAX 1)

Genes annotated directly: enables, IEA; ISO (9):
Adora2a Akap5 Atp2b4 Basp1 Fkbp8 Kcnq1 Nos1 Phkg2 Scn5a

Genes annotated directly: enables, IEA (10):
- Phka2 (phosphorylase kinase alpha 2)
- Akap12 (A kinase anchor protein 12)
- Map6 (microtubule-associated protein 6)
- Marcksl1 (MARCKS-like 1)
- Cald1 (caldesmon 1)
- Phka1 (phosphorylase kinase alpha 1)
- Camsap2 (calmodulin regulated spectrin-associated protein family, member 2)
- Phkg1 (phosphorylase kinase gamma 1)
- Camsap3 (calmodulin regulated spectrin-associated protein family, member 3)
- Phkb (phosphorylase kinase beta)

Genes annotated directly: enables, IEA; IBA; ISO (4):
- Camk2d (calcium/calmodulin-dependent protein kinase II, delta)
- Kcnn2 (potassium intermediate/small conductance calcium-activated channel, subfamily N, member 2)
- Kcnn3 (potassium intermediate/small conductance calcium-activated channel, subfamily N, member 3)
- Kcnn4 (potassium intermediate/small conductance calcium-activated channel, subfamily N, member 4)

Genes annotated directly: enables, IBA; ISO (4):
Unc13b, Camkv, Camkk1, Unc13c

Complexes and other annotated entities (3):
- Ryanodine 1 complex: enables, IDA PMID:38507485
- Ryanodine 2 complex: enables, IDA PMID:20226167
- Ryanodine 3 complex: enables, NAS PMID:15276012

Identifier: GO:0005516
Parent terms: is a protein binding
